Organism: Mus musculus
Source: Mouse Genome Informatics, Mammalian Phenotype annotations of single-gene genotypes

Genes whose perturbation gives this phenotype (1):
- Kcnj11 (potassium inwardly rectifying channel, subfamily J, member 11): Kcnj11<tm1Sse>/Kcnj11<tm1Sse> PMID:11375491

Further genes annotated to more specific terms (2):
Cacna1a, Tacr1

Phenotype: abnormal nerve fiber response intensity
any change in the value for changes in the degree of de- or hyperpolarization or number of action potentials in response to a specific stimulus recorded in a single or several nerve fiber(s)
Identifier: MP:0003479
Synonyms: abnormal nerve fibre response intensity
Parent terms: is a abnormal nerve fiber response
Child terms with annotated genes: decreased nerve fiber response intensity (2)
